DDA1 (Homo sapiens): relations recorded in curated interaction databases

DDA1 interacts with ABCA12 (BioGRID) [PMID 37689310]; ACACA (BioGRID) [PMID 37689310]; ADNP (BioGRID) [PMID 37689310]; ADSL (IntAct/BioGRID) [PMID 20562859]; AGTRAP (IntAct/BioGRID) [PMID 25416956]; AHDC1 (BioGRID) [PMID 37689310]; AKAP8L (BioGRID) [PMID 37689310]; ALDH7A1 (IntAct/BioGRID) [PMID 20562859]; ALDH9A1 (IntAct/BioGRID) [PMID 20562859]; AMBRA1 (IntAct/BioGRID) [PMID 19295130, 20562859, 25499913, 30166453, 31155351, 35271311]; ANAPC5 (BioGRID) [PMID 37689310]; ANK3 (BioGRID) [PMID 37689310]; ANKFY1 (IntAct/BioGRID) [PMID 20562859]; ANKRD9 (BioGRID) [PMID 33961781]; ANP32A (BioGRID) [PMID 37689310]; ANP32E (BioGRID) [PMID 37689310]; ARID3B (BioGRID) [PMID 37689310]; ARID4A (BioGRID) [PMID 37689310]; ASB6 (BioGRID) [PMID 33961781]; ASB8 (BioGRID) [PMID 33961781]; ASF1B (BioGRID) [PMID 37689310]; ASNS (IntAct/BioGRID) [PMID 20562859]; ATN1 (BioGRID) [PMID 37689310]; BACH1 (BioGRID) [PMID 37689310]; BAP1 (BioGRID) [PMID 37689310].
DDA1 interacts with BRD8 (BioGRID) [PMID 37689310]; C9orf78 (BioGRID) [PMID 37689310]; CAND1 (IntAct/BioGRID) [PMID 20562859]; CAPZA2 (BioGRID) [PMID 37689310]; CASZ1 (BioGRID) [PMID 37689310]; CBR1 (IntAct/BioGRID) [PMID 20562859]; CBX3 (BioGRID) [PMID 37689310]; CCNT1 (BioGRID) [PMID 37689310]; CCT5 (BioGRID) [PMID 37689310]; CCZ1 (BioGRID) [PMID 37689310]; CCZ1B (BioGRID) [PMID 37689310]; CD2BP2 (BioGRID) [PMID 37689310]; CDC25B (BioGRID) [PMID 37689310]; CDC40 (BioGRID) [PMID 37689310]; CDC73 (BioGRID) [PMID 37689310]; CEP170 (IntAct) [PMID 35709258]; CFAP20 (IntAct/BioGRID) [PMID 27173435]; CHAF1A (BioGRID) [PMID 37689310]; CHAF1B (BioGRID) [PMID 37689310]; CIC (BioGRID) [PMID 37689310]; CLOCK (BioGRID) [PMID 37689310]; CMTM5 (IntAct/BioGRID) [PMID 25416956, 32296183]; COP1 (IntAct/BioGRID) [PMID 19295130, 25117710, 31155351, 33961781]; COPA (IntAct/BioGRID) [PMID 20562859]; COPB2 (BioGRID) [PMID 20562859].
DDA1 interacts with COPS2 (BioGRID) [PMID 19295130]; COPS3 (BioGRID) [PMID 17452440, 19295130]; COPS4 (BioGRID) [PMID 19295130]; COPS5 (IntAct/BioGRID) [PMID 19295130, 21145461]; COPS6 (IntAct/BioGRID) [PMID 19295130, 19615732, 21145461, 33961781]; COPS7A (IntAct/BioGRID) [PMID 19295130, 26496610]; COPS7B (BioGRID) [PMID 19295130]; COPS8 (BioGRID) [PMID 19295130]; CPSF2 (BioGRID) [PMID 37689310]; CRBN (BioGRID) [PMID 24292625]; CREBBP (BioGRID) [PMID 37689310]; CRTC2 (BioGRID) [PMID 37689310]; CRY2 (BioGRID) [PMID 31155351]; CSTF3 (BioGRID) [PMID 37689310]; CT45A1 (BioGRID) [PMID 37689310]; CUL3 (BioGRID) [PMID 35563538]; CUL4A (IntAct/DIP/BioGRID) [PMID 16949367, 16964240, 17452440, 19295130, 21145461, 21613998 and 1 more]; CUL4B (IntAct/DIP/BioGRID) [PMID 16949367, 19295130, 21145461, 21613998, 26496610, 31973889]; DCAF1 (IntAct/DIP/BioGRID) [PMID 17609381, 19295130, 20562859, 21613998, 26344197, 33355139]; DCAF10 (BioGRID) [PMID 19295130]; DCAF11 (IntAct/BioGRID) [PMID 19295130, 20562859, 28514442, 31155351, 33961781]; DCAF12 (BioGRID) [PMID 19295130]; DCAF15 (BioGRID) [PMID 19295130, 31452512, 33961781]; DCAF16 (BioGRID) [PMID 19295130]; DCAF17 (IntAct/BioGRID) [PMID 19295130, 20562859].
DDA1 interacts with DCAF4 (BioGRID) [PMID 33961781]; DCAF4L1 (BioGRID) [PMID 33961781]; DCAF5 (IntAct/BioGRID) [PMID 19295130, 20562859]; DCAF6 (BioGRID) [PMID 19295130, 37689310]; DCAF7 (IntAct/BioGRID) [PMID 27173435, 31155351]; DCAF8 (BioGRID) [PMID 19295130, 31155351, 33961781]; DDB1 (IntAct/DIP/BioGRID) [PMID 16949367, 16964240, 17452440, 17609381, 19295130, 20562859 and 5 more]; DDB2 (IntAct/BioGRID) [PMID 20562859, 26496610, 33961781]; DDX52 (BioGRID) [PMID 37689310]; DEAF1 (BioGRID) [PMID 37689310]; DET1 (IntAct/BioGRID) [PMID 17452440, 19295130, 28514442, 33961781]; DGCR8 (BioGRID) [PMID 37689310]; DHRS2 (BioGRID) [PMID 37689310]; DHX38 (BioGRID) [PMID 37689310]; DNAJC17 (BioGRID) [PMID 37689310]; DNMT3A (BioGRID) [PMID 37689310]; DOCK4 (BioGRID) [PMID 37689310]; DR1 (BioGRID) [PMID 37689310]; DROSHA (BioGRID) [PMID 37689310]; DSG1 (BioGRID) [PMID 37689310]; DSP (BioGRID) [PMID 37689310]; DTL (BioGRID) [PMID 19295130, 31155351, 33961781]; DYNLL1 (BioGRID) [PMID 35271311]; DYNLL2 (BioGRID) [PMID 35271311]; DYRK2 (IntAct/BioGRID) [PMID 32707033].
DDA1 interacts with E2F3 (BioGRID) [PMID 37689310]; ECHS1 (IntAct/BioGRID) [PMID 20562859]; EED (BioGRID) [PMID 37689310]; EFTUD2 (BioGRID) [PMID 37689310]; EGLN3 (BioGRID) [PMID 26972000]; EIF3D (BioGRID) [PMID 37689310]; EIF5 (BioGRID) [PMID 20562859]; ELAC2 (BioGRID) [PMID 37689310]; ELAVL1 (BioGRID) [PMID 19322201]; ELF1 (BioGRID) [PMID 37689310]; ELF2 (BioGRID) [PMID 37689310]; EMG1 (BioGRID) [PMID 37689310]; EP300 (BioGRID) [PMID 37689310]; ERCC4 (BioGRID) [PMID 37689310]; ERCC8 (BioGRID) [PMID 19295130, 29531219, 37689310]; ESD (IntAct/BioGRID) [PMID 20562859]; ETFA (IntAct/BioGRID) [PMID 20562859]; ETV6 (BioGRID) [PMID 37689310]; EYA3 (BioGRID) [PMID 37689310]; FARSB (IntAct/BioGRID) [PMID 20562859]; FAT2 (BioGRID) [PMID 37689310]; FBL (BioGRID) [PMID 37689310]; FEM1A (BioGRID) [PMID 33961781]; FIGNL1 (BioGRID) [PMID 37689310]; FKBP4 (IntAct/BioGRID) [PMID 20562859].
DDA1 interacts with FOS (IntAct/BioGRID) [PMID 35140242]; FOSL2 (BioGRID) [PMID 33961781]; FRG1 (BioGRID) [PMID 37689310]; FRY (BioGRID) [PMID 37689310]; FTO (BioGRID) [PMID 37689310]; FUBP1 (BioGRID) [PMID 37689310]; GEMIN4 (BioGRID) [PMID 37689310]; GMPS (IntAct/BioGRID) [PMID 20562859]; GON4L (BioGRID) [PMID 37689310]; GTF3C4 (BioGRID) [PMID 37689310]; H1-0 (BioGRID) [PMID 37689310]; H4C1 (BioGRID) [PMID 37689310]; H4C11 (BioGRID) [PMID 37689310]; H4C12 (BioGRID) [PMID 37689310]; H4C13 (BioGRID) [PMID 37689310]; H4C14 (BioGRID) [PMID 37689310]; H4C15 (BioGRID) [PMID 37689310]; H4C16 (BioGRID) [PMID 37689310]; H4C2 (BioGRID) [PMID 37689310]; H4C3 (BioGRID) [PMID 37689310]; H4C4 (BioGRID) [PMID 37689310]; H4C5 (BioGRID) [PMID 37689310]; H4C6 (BioGRID) [PMID 37689310]; H4C8 (BioGRID) [PMID 37689310]; H4C9 (BioGRID) [PMID 37689310].
DDA1 interacts with HADHA (IntAct/BioGRID) [PMID 20562859]; HADHB (BioGRID) [PMID 20562859]; HDAC2 (BioGRID) [PMID 37689310]; HJURP (BioGRID) [PMID 37689310]; HMGA1 (BioGRID) [PMID 37689310]; HNRNPA3 (BioGRID) [PMID 37689310]; HNRNPC (BioGRID) [PMID 37689310]; HNRNPDL (BioGRID) [PMID 37689310]; HNRNPH1 (BioGRID) [PMID 37689310]; HNRNPH2 (BioGRID) [PMID 37689310]; HNRNPH3 (BioGRID) [PMID 37689310]; HNRNPM (BioGRID) [PMID 37689310]; HNRNPUL1 (BioGRID) [PMID 37689310]; HOXB9 (BioGRID) [PMID 37689310]; HPS1 (BioGRID) [PMID 33961781]; IDH3A (IntAct/BioGRID) [PMID 20562859]; IMMP2L (IntAct/BioGRID) [PMID 31617661]; INTS12 (BioGRID) [PMID 37689310]; ISY1 (BioGRID) [PMID 37689310]; IWS1 (BioGRID) [PMID 37689310]; JMJD1C (BioGRID) [PMID 37689310]; JUN (BioGRID) [PMID 37689310]; KDM3B (BioGRID) [PMID 37689310]; KHDC4 (BioGRID) [PMID 37689310]; KHDRBS1 (BioGRID) [PMID 37689310].
DDA1 interacts with KIF14 (BioGRID) [PMID 31586073]; KIF18B (BioGRID) [PMID 37689310]; KIF22 (BioGRID) [PMID 37689310]; KIF23 (BioGRID) [PMID 37689310]; KLHL10 (BioGRID) [PMID 37689310]; LAP3 (IntAct/BioGRID) [PMID 20562859]; LARS1 (IntAct/BioGRID) [PMID 20562859]; LEO1 (BioGRID) [PMID 37689310]; LGALS1 (BioGRID) [PMID 37689310]; LLGL2 (IntAct/BioGRID) [PMID 28514442, 33961781]; LNX2 (BioGRID) [PMID 21516116]; LOXL4 (BioGRID) [PMID 33961781]; LRWD1 (BioGRID) [PMID 37689310]; LTA4H (IntAct/BioGRID) [PMID 20562859]; LUC7L2 (BioGRID) [PMID 37689310]; MANBA (BioGRID) [PMID 37689310]; MASTL (BioGRID) [PMID 37689310]; MCM2 (IntAct/BioGRID) [PMID 20562859]; MCM3 (BioGRID) [PMID 37689310]; MIF (BioGRID) [PMID 35271311]; MINK1 (BioGRID) [PMID 32640226]; MNAT1 (BioGRID) [PMID 37689310]; MPHOSPH10 (BioGRID) [PMID 37689310]; MPHOSPH8 (BioGRID) [PMID 37689310]; MRPS11 (IntAct/BioGRID) [PMID 26186194, 28514442, 33961781].
DDA1 interacts with MSANTD2 (BioGRID) [PMID 37689310]; MSH3 (BioGRID) [PMID 37689310]; MTA1 (BioGRID) [PMID 37689310]; NACC1 (BioGRID) [PMID 37689310]; NAMPT (IntAct/BioGRID) [PMID 20562859]; NANS (IntAct/BioGRID) [PMID 20562859]; NCBP3 (BioGRID) [PMID 37689310]; NEK7 (IntAct) [PMID 20360068]; NELFB (BioGRID) [PMID 37689310]; NF2 (IntAct) [PMID 28514442]; NFIA (BioGRID) [PMID 37689310]; NFIC (BioGRID) [PMID 37689310]; NFIX (BioGRID) [PMID 37689310]; NGDN (BioGRID) [PMID 37689310]; NOC2L (BioGRID) [PMID 37689310]; NOSIP (BioGRID) [PMID 37689310]; NPLOC4 (BioGRID) [PMID 37689310]; NRBF2 (IntAct) [PMID 20562859]; NT5DC1 (BioGRID) [PMID 37689310]; NUP155 (BioGRID) [PMID 37689310]; ORC3 (BioGRID) [PMID 37689310]; PA2G4 (IntAct/BioGRID) [PMID 20562859]; PABIR1 (BioGRID) [PMID 37689310]; PABIR2 (BioGRID) [PMID 37689310]; PARG (BioGRID) [PMID 37689310].
DDA1 interacts with PARP1 (BioGRID) [PMID 37689310]; PBRM1 (BioGRID) [PMID 37689310]; PCIF1 (BioGRID) [PMID 37689310]; PDIA6 (BioGRID) [PMID 37689310]; PGK1 (IntAct/BioGRID) [PMID 20562859]; PHAX (BioGRID) [PMID 37689310]; PHF20L1 (BioGRID) [PMID 37689310]; PIAS1 (BioGRID) [PMID 37689310]; PKNOX2 (IntAct/BioGRID) [PMID 32296183]; PLEKHA4 (BioGRID) [PMID 31091453]; POGK (BioGRID) [PMID 37689310]; POLD1 (BioGRID) [PMID 37689310]; POLR2A (BioGRID) [PMID 37689310]; POLR3C (BioGRID) [PMID 37689310]; POM121C (BioGRID) [PMID 37689310]; POU2F1 (BioGRID) [PMID 37689310]; PPIL2 (BioGRID) [PMID 37689310]; PPP4C (BioGRID) [PMID 33961781]; PPP4R3A (BioGRID) [PMID 37689310]; PQBP1 (BioGRID) [PMID 37689310]; PRAMEF17 (BioGRID) [PMID 33961781]; PRCC (BioGRID) [PMID 37689310]; PRKAA1 (IntAct/BioGRID) [PMID 20562859]; PRKCZ (IntAct/BioGRID) [PMID 31980649]; PRKDC (IntAct/BioGRID) [PMID 20562859].
DDA1 interacts with PRKN (IntAct) [PMID 32814053]; PRPF18 (BioGRID) [PMID 37689310]; PRPF8 (BioGRID) [PMID 37689310]; PSIP1 (BioGRID) [PMID 37689310]; PSMD4 (BioGRID) [PMID 37689310]; PTBP2 (BioGRID) [PMID 37689310]; PTPN2 (BioGRID) [PMID 37689310]; PWP1 (BioGRID) [PMID 19295130]; RAB40A (BioGRID) [PMID 33961781]; RAB40C (BioGRID) [PMID 33961781]; RACGAP1 (BioGRID) [PMID 37689310]; RAD52 (BioGRID) [PMID 37689310]; RADX (BioGRID) [PMID 37689310]; RALY (BioGRID) [PMID 37689310]; RBBP4 (BioGRID) [PMID 37689310]; RBBP7 (BioGRID) [PMID 37689310]; RBM20 (BioGRID) [PMID 37689310]; RBM39 (BioGRID) [PMID 28302793]; RBM4 (BioGRID) [PMID 37689310]; RBM5 (BioGRID) [PMID 37689310]; RBX1 (BioGRID) [PMID 19295130]; RCC2 (BioGRID) [PMID 37689310]; RDH10 (IntAct/BioGRID) [PMID 32296183]; RFPL4B (IntAct/BioGRID) [PMID 28514442]; RFXANK (BioGRID) [PMID 33961781].
DDA1 interacts with RIMOC1 (BioGRID) [PMID 37689310]; RIMS1 (BioGRID) [PMID 37689310]; RP9 (BioGRID) [PMID 37689310]; RPL10 (BioGRID) [PMID 33961781]; RPL11 (BioGRID) [PMID 37689310]; RPL13A (BioGRID) [PMID 33961781]; RPL15 (BioGRID) [PMID 33961781]; RPL18 (BioGRID) [PMID 33961781, 37689310]; RPL23 (BioGRID) [PMID 37689310]; RPL23AP32 (BioGRID) [PMID 33961781]; RPL27A (BioGRID) [PMID 37689310]; RPL7A (BioGRID) [PMID 33961781]; RPS7 (BioGRID) [PMID 37689310]; RRM2B (BioGRID) [PMID 37689310]; RRP1B (BioGRID) [PMID 37689310]; RTRAF (BioGRID) [PMID 37689310]; SAFB2 (BioGRID) [PMID 37689310]; SAMHD1 (DIP/BioGRID) [PMID 21613998, 37689310]; SAP130 (BioGRID) [PMID 37689310]; SBNO1 (BioGRID) [PMID 37689310]; SCAF11 (BioGRID) [PMID 37689310]; SCAF4 (BioGRID) [PMID 37689310]; SDAD1 (BioGRID) [PMID 37689310]; SEPTIN9 (IntAct/BioGRID) [PMID 20562859]; SETD1B (BioGRID) [PMID 37689310].
DDA1 interacts with SF3A3 (BioGRID) [PMID 37689310]; SHMT2 (IntAct/BioGRID) [PMID 20562859]; SKIC8 (BioGRID) [PMID 31155351]; SLC16A1 (BioGRID) [PMID 37689310]; SLF2 (BioGRID) [PMID 37689310]; SNRPC (BioGRID) [PMID 37689310]; SNX10 (BioGRID) [PMID 37689310]; SOCS3 (BioGRID) [PMID 33961781]; SPSB2 (BioGRID) [PMID 33961781]; SPSB4 (BioGRID) [PMID 33961781]; SRBD1 (BioGRID) [PMID 37689310]; SRM (IntAct/BioGRID) [PMID 20562859]; SRP14 (BioGRID) [PMID 35271311]; SRP9 (BioGRID) [PMID 35271311]; SRSF6 (BioGRID) [PMID 37689310]; SSRP1 (BioGRID) [PMID 37689310]; STAG1 (BioGRID) [PMID 37689310]; STRBP (BioGRID) [PMID 37689310]; SUGP1 (BioGRID) [PMID 37689310]; SULF2 (BioGRID) [PMID 33961781]; SUPT5H (BioGRID) [PMID 37689310]; SURF6 (BioGRID) [PMID 37689310]; TADA3 (BioGRID) [PMID 37689310]; TAF1 (BioGRID) [PMID 37689310]; TAF2 (BioGRID) [PMID 37689310].
DDA1 interacts with TAF3 (BioGRID) [PMID 37689310]; TAF9B (BioGRID) [PMID 37689310]; TALDO1 (BioGRID) [PMID 37689310]; TARS1 (IntAct/BioGRID) [PMID 20562859]; TBL3 (BioGRID) [PMID 37689310]; TCEA1 (BioGRID) [PMID 37689310]; TCF20 (BioGRID) [PMID 37689310]; TDP2 (BioGRID) [PMID 37689310]; TENT4B (BioGRID) [PMID 37689310]; TEX19 (BioGRID) [PMID 33961781]; TFEB (BioGRID) [PMID 37689310]; TKT (BioGRID) [PMID 37689310]; TLK1 (BioGRID) [PMID 37689310]; TOR1AIP2 (BioGRID) [PMID 19295130]; TRAPPC3 (BioGRID) [PMID 37689310]; TRMT6 (BioGRID) [PMID 37689310]; TRPC4AP (IntAct/BioGRID) [PMID 20551172, 28514442, 33961781]; TRPS1 (BioGRID) [PMID 37689310]; TTF1 (BioGRID) [PMID 37689310]; TUBG1 (BioGRID) [PMID 23443559]; TXN (BioGRID) [PMID 37689310]; U2AF2 (BioGRID) [PMID 37689310]; UBE2E1 (BioGRID) [PMID 17452440]; UBE2E2 (BioGRID) [PMID 17452440]; UBE2E3 (BioGRID) [PMID 17452440].
DDA1 interacts with UBQLN4 (BioGRID) [PMID 37689310]; UBTF (BioGRID) [PMID 37689310]; UTP25 (BioGRID) [PMID 37689310]; UTP3 (BioGRID) [PMID 37689310]; VCP (BioGRID) [PMID 37689310]; VEZF1 (BioGRID) [PMID 37689310]; VWA2 (BioGRID) [PMID 33961781]; WARS1 (IntAct/BioGRID) [PMID 20562859]; WBP4 (BioGRID) [PMID 37689310]; WDR5 (BioGRID) [PMID 31155351]; WDTC1 (IntAct/BioGRID) [PMID 19295130, 20562859, 33961781]; WSB2 (IntAct/BioGRID) [PMID 28514442, 33961781]; YTHDC1 (BioGRID) [PMID 34048709]; YWHAE (BioGRID) [PMID 37689310]; YWHAQ (BioGRID) [PMID 37689310]; ZBTB20 (BioGRID) [PMID 37689310]; ZBTB4 (BioGRID) [PMID 37689310]; ZBTB7A (BioGRID) [PMID 37689310]; ZBTB9 (BioGRID) [PMID 37689310]; ZCCHC7 (BioGRID) [PMID 37689310]; ZCCHC8 (BioGRID) [PMID 37689310]; ZFHX2 (BioGRID) [PMID 37689310]; ZFP3 (BioGRID) [PMID 37689310]; ZNF24 (BioGRID) [PMID 37689310]; ZNF407 (BioGRID) [PMID 37689310].
DDA1 interacts with ZNF512B (BioGRID) [PMID 37689310]; ZNF592 (BioGRID) [PMID 37689310]; ZNF711 (BioGRID) [PMID 37689310]; ZNF830 (BioGRID) [PMID 37689310]; ZRANB1 (BioGRID) [PMID 35944360]; ZSCAN26 (BioGRID) [PMID 37689310]; ZZZ3 (BioGRID) [PMID 37689310].
DDA1 is in a complex with CUL4A (IntAct) [PMID 14681455, 31693891]; CUL4B (IntAct) [PMID 14681455, 30564455, 31693891, 31693911]; DCAF15 (IntAct) [PMID 14681455, 30564455, 31693891, 31693911]; DDB1 (IntAct) [PMID 14681455, 30564455, 31693891, 31693911]; RBX1 (IntAct) [PMID 14681455, 30564455, 31693891, 31693911].